Abnormal Retinol Level MP:0011234
Mus musculus, Enrichr library MGI Mammalian Phenotype Level 4 2024

Set type: genes associated with a phenotype
Resource: http://www.informatics.jax.org/

Genes (10):
- Stra6 (stimulated by retinoic acid gene 6)
- Rbp2 (retinol binding protein 2, cellular)
- Rdh16 (retinol dehydrogenase 16)
- Lrat (lecithin-retinol acyltransferase (phosphatidylcholine-retinol-O-acyltransferase))
- Rbp1 (retinol binding protein 1, cellular)
- Ttr (transthyretin)
- Rho (rhodopsin)
- Rbp4 (retinol binding protein 4, plasma)
- Dhrs3 (dehydrogenase/reductase 3)
- Sik3 (SIK family kinase 3)
